MORC1 (Homo sapiens): relations recorded in MSigDB transcription factor motif sets

MORC1 has its expression controlled by FOXF2; FOXQ1; MEF2A; VSX1.